Organism: Homo sapiens
Source: Harmonizome dataset GeneRIF Biological Term Annotations
Set type: biological term
Association: gene-biological term associations from literature-supported statements describing functions of genes
Measurement: association by literature curation

Genes (201):
ABCB1, ABCG2, ACE, ADAM8, ADIPOQ, AKT1, ALDH1A1, ALPP, APAF1, APEX1, ASF1A, ATOH1, ATP2C1, AXL, B3GAT1, BAX, BCL6, BMP2, BRAF, CASP3, CASP6, CASP8, CAV1, CCL4, CCN5,
CCND1, CD44, CD74, CDH1, CDKN1A, CDX2, CEACAM1, CHRM3, CHRM5, CLDN6, CRIPTO, CRIPTO3, CTNNB1, CUX1, CXADR, CXCL11, DANCR, DAXX, DEPTOR, DNMT1, DPYD, DSC3, DUX4L1, ELN, ENPP1,
ENPP2, EPCAM, EPHA4, ERBB2, ERBB3, ERF, ERN1, ESRG, EWSR1, EZH2, FGFR1, FGFR2, FGFR3, FOXM1, FOXO1, FXYD5, FZD5, FZD7, GAB1, GDF11, GDF3, GPC3, GPM6A, GSK3B, GTF2A1L,
HDAC2, HIF1A, HMGA2, HNRNPUL1, HOXA10, ID1, IGF1R, IGF2, IGF2BP3, IL10, IL6, ITGA2, ITGA3, ITGA4, ITGA6, KCNE1, KCNJ2, KCNQ1, KDM4A, KIF14, KIT, KLF4, KRAS, L1TD1, LGALS3,
LIFR, LINC-ROR, LMNA, MC1R, MDM2, MEGF10, MET, MICU1, MIR140, MIR21, MIR223, MLANA, MMP1, MMP2, MMP9, MRAP, MRTFA, MSTN, MTTP, MUC3A, MYBL2, MYC, MYCN, MYOG, NANOG,
NANOGP8, NES, NFATC3, NGFR, NKX2-1, NODAL, NOS1, NR2F1, NR3C1, NRG1, NTRK1, NUTM1, PARP1, PAX3, PAX5, PAX8, PDK1, PDK3, PDPN, PECAM1, PER1, PLAGL1, PODXL, POMC, POU2F1,
POU5F1, PRL, PRNP, PROM1, PTPN11, REST, RET, RGS1, ROR1, S100A7, S100A9, SEL1L, SERPINB5, SFN, SHH, SIX3, SKIL, SLC16A2, SLC30A1, SLC39A1, SMAD2, SMAD3, SMAD4, SMARCA4, SMARCAL1,
SMARCB1, SOX2, SOX9, SRC, SRSF3, STAT1, STAT5A, TACR1, TAL1, TGFB1, TNF, TNFRSF8, TP53, TPH1, TSPAN1, TTC21B, TYMS, VCAN, WDR1, WDR48, WNT3A, YES1, YY1, ZEB1, ZFP42,
ZHX3

Set: undifferentiated
